TAL1 (TAL bHLH transcription factor 1, erythroid differentiation factor)
Homo sapiens, ChEA3 tissue library, heart

Content: genes co-expressed with the factor in samples of this tissue

Co-expressed genes (300):
PTMAP2, SLC25A45, FTH1P11, PTMAP5, FAM110A, CD226, AC005336.5, HNF1A, C1orf210, MTCO1P53, ZNF169, UBE3D, KCNH1, SLC22A2, ZNF69, CENPO, ZNF764, ANKRD40, MTRNR2L5, VPS37C, ATF7IP2, KIAA0513, FLAD1, ST6GAL2, PCYT1B,
RAB3A, RPF2, WDR55, SRD5A3, METTL13, IRF2, NUAK2, HEXIM1, ANKRD13C, GGA3, SP3, ATF1, RAB35, SAMHD1, SFSWAP, ZFPM2, ZNF814, ADAMTSL2, SAP30BP, RUFY1, CDT1, SPTLC1, USP49, RNF123, UBE2V2,
CGRRF1, BAIAP2L1, PMM2, PPA2, DRG1, POLD1, CD68, TXLNA, FXYD5, XPO5, XRN1, DNTTIP2, GTF2IRD2, ARFGAP2, PTGS1, AC113404.1, MCM5, DGCR2, ANKHD1, ARHGAP26, ZMIZ1, SRSF1, SRSF4, B4GALT5, MAP3K5,
KDM3A, ANKRD28, SPPL2A, LCOR, ISOC1, MTURN, GLB1, NUMB, CFAP68, RIOK3, PPP4R2, NDUFS6, LARP4B, OGFRL1, U2AF2, ELOVL7, MXD4, ARL6IP4, FTH1P10, SMARCE1, PKHD1L1, GSE1, SLIT2, MED13, PDS5A,
CAMK2D, DDX21, ADIPOR1, TYRO3, CAVIN2, CREBBP, ARPP19, MLYCD, SLC44A2, GLUL, MYLK, WDR26, SDHC, KDM5C, DKC1, BTBD1, ARID1A, AC240274.1, EIF3M, MTCO2P12, PLEKHJ1, OAZ1, TGFB1, ILF3, NFIX,
H2AC12, PARP1, HSPA4, RBM8A, TRAM1, MANF, ARL6IP5, SERINC3, COPB2, ZMYM2, RNF217, USP15, CNOT1, ARHGDIB, PCM1, WARS1, NASP, GLS, RBM39, DCTN1, FUS, CALM3, MTCO3P12, ERICH3, KLF13,
OR2A14, ADCY9, GARS1, OR5AK1P, UBAP2L, SERBP1, OR4C9P, UGT2B25P, OR1P1, RP11-360D2.1, TP53TG3GP, RPSAP65, TRBV11-1, RP11-576N17.2, ST13P11, NBR1, MTRNR2L6, CRCT1, VN1R37P, TTTY25P, AC087499.9, RP11-24H1.1, TPM4, RP11-481L19.2, RP11-69A21.2,
RP11-106J23.1, USP9YP13, RP11-351O2.2, OR4C10P, AC079355.1, NCAPGP2, GUSBP8, VN1R104P, OR10R2, RPL32P9, LSP1P2, OR10D1P, CLEC19A, GABARAPL3, TACC2, OR4A42P, UGT2B26P, OR56A7P, IGHJ2, AC003958.1, KRT41P, OR13Z2P, OFD1P5Y, RP11-215A19.2, RP11-72I2.1,
RP11-513O17.1, OR56A1, FAM166AP3, RP4-710L4.2, HMGN2P24, ZNF75A, RP11-241I20.5, DNAJB8, NXF4, SLC22A12, OR7E66P, RP11-588H23.5, OR2AT1P, SIAE, RP11-146D12.6, RP11-327I22.3, RBMY2AP, OR51C1, RP13-52K8.1, OR7E104P, FAM30C, HSD3BP2, TMEM247, AL008723.1, OR8B1P,
RP11-12A20.11, OR6F1, FGF7P2, RP11-569D9.5, RBMY2CP, RBMY2DP, OR4A46P, VSTM2A, SERPINB13, HMGN2P40, CSNK1A1P3, MRGPRX4, ACSL1, DEFB4B, RP11-402L1.12, TRGV5P, NUTF2P6, RP11-368M16.6, RETNLB, TRAJ54, AC064853.3, AC008694.3, HMGN2P30, MRPL35P1, LCE2C,
PSMA2P3, RPSAP40, RBBP4P4, MRPL42P4, RP11-578C11.2, OR5H7P, OR5BD1P, COX7BP1, RP11-112J1.3, RPS7P15, IGLL3P, UGT2B24P, LRRC37A14P, MTATP6P29, VN1R34P, IGHJ3, AC083855.5, RP11-1094M14.7, CH17-53B9.4, CWH43, ACCSL, RP11-735A19.2, UGT2B28, RP11-331H13.1, SPATA20P1,
OR10G2, KDM4E, RP11-597A11.4, RP11-589M4.2, CYP2G2P, RP11-459O16.7, TAGLN2, RP11-744D14.1, SLC22A6, OR5AK2, FAM86KP, CIRBP, KRASP1, POM121L4P, ABCD1P4, OR10Q1, OR2AT2P, RP11-293F5.8, RP11-23J9.3, RP11-955H22.2, CTC-312O10.2, CALML5, RP4-758J24.4, RP1-172H20.4, RPL7P52
